Curated Gene Ontology annotations of one organism
Evidence codes: IPI physical interaction

protein binding (molecular function, GO:0005515)
- tcp22 (OxyC protein): enables, IPI with UniProtKB:Q70AZ6 PMID:25686610
- tcp18 (p450 monooxygenase): enables, IPI with UniProtKB:Q70AZ6 PMID:25686610
- tcp12 (Carrier domain-containing protein): enables, IPI with UniProtKB:Q6ZZI8 PMID:25686610; enables, IPI with UniProtKB:Q70AY6 PMID:25686610; enables, IPI with UniProtKB:Q70AY8 PMID:25686610
- tcp20 (OxyB protein): enables, IPI with UniProtKB:Q70AZ6 PMID:25686610

Organism: Actinoplanes teichomyceticus
